DNA strand invasion
Canis lupus familiaris, Gene Ontology annotations

The process in which the nucleoprotein complex (composed of the broken single-strand DNA and the recombinase) searches and identifies a region of homology in intact duplex DNA. The broken single-strand DNA displaces the like strand and forms Watson-Crick base pairs with its complement, forming a duplex in which each strand is from one of the two recombining DNA molecules.

Identifier: GO:0042148
Synonyms: Rad51-mediated strand invasion; strand invasion
Parent terms: is a DNA metabolic process; part of DNA recombination
Child terms with annotated genes: meiotic strand invasion (1)
Aspect: biological process
Evidence codes: IBA biological aspect of ancestor; IEA electronic annotation

Genes annotated directly (4):
- DMC1 (DNA meiotic recombinase 1): involved in, IBA; IEA
- RAD51 (RAD51 recombinase): involved in, IBA; IEA
- RAD51D (RAD51 paralog D): involved in, IEA
- XRCC2 (X-ray repair cross complementing 2): involved in, IBA; IEA

Further genes annotated to more specific terms (1):
PSMC3IP
